GO term: actin cytoskeleton
Species: Schizosaccharomyces pombe
Database: Gene Ontology annotations
Description: The part of the cytoskeleton (the internal framework of a cell) composed of actin and associated proteins. Includes actin cytoskeleton-associated complexes.
Identifier: GO:0015629
Parent terms: is a cytoskeleton
Child terms with annotated genes: dynactin complex (5); actin filament (6); Arp2/3 protein complex (7); F-actin capping protein complex (2); myosin complex (9); cortical actin cytoskeleton (95); actin filament bundle (5); actin-based cell projection (1); actin body (3); mating projection actin fusion focus (27)
Aspect: cellular component
Evidence codes: IBA biological aspect of ancestor; IDA direct assay; IEA electronic annotation; NAS non-traceable author statement

Genes annotated directly (17):
- arp3 (ARP2/3 actin-organizing complex actin-related protein subunit Arp3): located in, NAS PMID:16087707
- arc4 (ARP2/3 actin-organizing complex subunit Arc4): located in, NAS PMID:16087707; IEA
- arc1 (ARP2/3 actin-organizing complex WD repeat subunit Sop2): located in, NAS PMID:16087707; IEA
- adf1 (cofilin): is active in, IBA | located in, IEA
- arc3 (ARP2/3 actin-organizing complex subunit Arc21): located in, NAS PMID:16087707
- acp1 (F-actin-capping protein alpha subunit): located in, IDA PMID:16866873
- mug5 (protein mug5): located in, NAS PMID:25736293
- jnm1 (dynactin complex subunit dynamitin): located in, NAS PMID:25736293
- cdc12 (cytokinetic formin Cdc12): located in, IEA
- arc5 (ARP2/3 actin-organizing complex subunit Arc5): located in, NAS PMID:16087707; IEA
- arp1 (centractin family actin-like protein Arp1): located in, NAS PMID:25736293
- fus1 (formin Fus1): located in, IEA
- acp2 (F-actin-capping protein beta subunit acp2): located in, IDA PMID:16866873
- arc2 (ARP2/3 actin-organizing complex subunit Arc34): located in, NAS PMID:16087707; IEA
- for3 (formin For3): located in, IEA
- ssm4 (dynactin microtubule-binding subunit, p150-Glued Ssm4): located in, NAS PMID:25736293
- arp2 (ARP2/3 actin-organizing complex actin-related protein subunit Arp2): located in, NAS PMID:16087707

Genes annotated directly: is active in, IBA (6):
- act1 (actin)
- hob1 (BAR adaptor protein Hob1)
- hob3 (BAR adaptor protein Hob3)
- myo1 (myosin I myo1)
- myo51 (myosin type V)
- myo52 (myosin type V)

Complexes and other annotated entities (3):
- F-actin capping protein complex: located in, IDA PMID:16866873
- Actin-related protein 2/3 complex: located in, NAS PMID:16087707
- Dynactin complex: located in, NAS PMID:25736293

Further genes annotated to more specific terms (98):
kin1 exg2 exo8 inp53 bgs4 pom2 clp1 myo2 cyk3 ede1 scd2 pan1 dma1 ppk29 shd1 blt1 spn2 fim1 bbc1 ppb1 crn1 SPOM_SPBC19C2.10 spn3 spn1 lsb4
pxl1 dip1 bzz1 syp1 ypt3 gef2 gef1 gmf1 cdc8 ppk30 cdc3 exg1 sec8 rga2 rng3 app1 aip1 ucp3 chc1 yap18 mid1 cdc4 eng1 spn4 clc1
fic1 sec6 arp10 pom1 rng2 twf1 rlc1 ent1 agn2 agn1 rad24 cam1 myp2 ain1 paa1 spa2 pck1 cdc42 rng9 lsb5 imp2 eng2 cdc15 ppk38 dni2
nod1 wsp1 nak1 ypt2 exo70 shk1 dni1 ras1 abp1 stg1 exg3 rga7 end4 end3 mto1 rng8 par1 sid2 prm1 ste6 cam2 rgf3 vrp1
